Organism: Homo sapiens
Source: LncTarD

Negatively regulated targets (1):
- CYTOR (cytoskeleton regulator RNA): Colorectal cancer, sponge, apoptosis process(+); PMID 28078002

Regulator (lncRNA or gene): miR-376c-3p
